Gene set: Sporadic Breast Carcinoma
Species: Homo sapiens
Database: Harmonizome dataset DisGeNET Gene-Disease Associations
Link: https://www.disgenet.org/browser/0/1/0/C1336076
Set type: disease
Association: gene-disease associations curated from genetic association studies
Measurement: genetic association by data aggregation from genome-wide association and other genetic association studies

Genes (178):
ABCB1 ABO ACHE ACTB AHR ALDH1A1 APC AR ARHGAP24 ARID1A ARL11 ATG2B ATG4D ATG9A ATG9B ATM B2M BARD1 BCHE BCL2 BRCA1 BRCA2 BTLA CA10 CA12
CAV1 CCND1 CCND2 CD27 CD28 CD40 CD70 CDH1 CDK2 CDK4 CDKN2A CEBPD CHEK2 CLDN1 CLDN7 COL11A2 COL18A1 COMT CTCF CTLA4 CTNNB1 CXCL12 CXCR4 CYP1A1 DAPK1
DHRS11 DIXDC1 DNMT1 DNMT3B EFEMP1 EGFR EMSY EPHB4 ERBB2 ERCC1 ERCC2 ESR1 ESR2 ETV4 FANCA FANCD2 FANCL FEZF2 FGFR2 FHIT GABRP GADD45A GATA4 GSTK1 GSTM1
GSTP1 GSTT1 GSTZ1 H2AX HIF1A HMGA1 HMMR HPGDS HSD17B1 HSD17B13 HSD17B2 HSD17B7 ICOS ID4 IFNG IGF1 IGF1R IGF2 IL17A IL17F IL18 IL23R IMP3 ING1 IRF1
KLLN KRAS KRT17 LEP LEPR LIG4 MBD2 MCM3AP MCPH1 MDM2 MEMO1 MLH1 MME MMP12 MRC1 MSH2 MSH3 MSH6 MT-ND3 MTHFR MYC NBN NF1 NFKB1 NFKBIA
NLRP2 NOS3 NR3C1 OGG1 PALB2 PARP1 PGR PHRF1 PIK3CA PIN1 PML PMS1 PPARG PROX1 PTEN PTGER3 RAD51 RAD51C RB1 RHOBTB2 SHBG SIPA1 SIRT6 SLC19A1 SLCO6A1
STK11 SWI5 TBC1D9 TEP1 TGFB1 TGFBR1 TGFBR2 THRA TLR5 TNF TNFRSF14 TNFRSF1A TNFRSF1B TNFSF4 TP53 TP73 TRPS1 TYMS UHRF1 UIMC1 VDR VEGFA VTCN1 WIF1 WNT5A
XRCC1 XRCC3 ZNF410
